# positive regulation of NK T cell activation

Organism: Sus scrofa
Source: Gene Ontology annotations
Aspect: biological process
Evidence codes: IEA electronic annotation

Any process that activates or increases the frequency, rate or extent of natural killer T cell activation.

Genes annotated directly: involved in, IEA (4):
HSPH1, IL12B, IL23A, IL12A

Further genes annotated to more specific terms (2):
RASAL3, IL18

Identifier: GO:0051135
Synonyms: positive regulation of natural killer T cell activation; positive regulation of natural T cell activation; positive regulation of NK T lymphocyte activation; positive regulation of NK T-cell activation; positive regulation of NK T-lymphocyte activation; positive regulation of NKT cell activation
Parent terms: is a positive regulation of alpha-beta T cell activation; is a regulation of NK T cell activation
Regulates: positively regulates NK T cell activation
Child terms with annotated genes: positive regulation of NK T cell proliferation (4)
